# MP_ABNORMAL_DENDRITIC_SPINE_NUMBER

Organism: Mus musculus
Source: MSigDB 2026.2.Mm, Mammalian Phenotype Ontology

any anomaly in the number of spines on a dendrite

Members (11):
Calhm2, Capza2, Csmd3, Foxo6, Inka2, Ip6k3, Kif4, Pcdh9, Rnf112, Supt16, Vcp

Exact source: MP:0021017
